# glutamate-tRNA ligase activity

Organism: Xenopus tropicalis
Source: Gene Ontology annotations
Aspect: molecular function
Evidence codes: IBA biological aspect of ancestor; IEA electronic annotation

Catalysis of the reaction: ATP + L-glutamate + tRNA(Glu) = AMP + diphosphate + L-glutamyl-tRNA(Glu).

Genes annotated directly (2):
- ears2 (glutamyl-tRNA synthetase 2, mitochondrial): enables, IEA; IBA
- eprs1 (glutamyl-prolyl-tRNA synthetase 1): enables, IEA

Identifier: GO:0004818
Synonyms: glutamyl-tRNA synthetase activity
Parent terms: is a aminoacyl-tRNA ligase activity
